Organism: Mus musculus
Source: miEAA, GO Annotations indirect mature

microRNAs (15):
- mmu-miR-129-1-3p
- mmu-miR-129-2-3p
- mmu-miR-129-5p
- mmu-miR-146a-5p
- mmu-miR-146b-5p
- mmu-miR-1892
- mmu-miR-1941-5p
- mmu-miR-290a-5p
- mmu-miR-292a-5p
- mmu-miR-3064-5p
- mmu-miR-3085-3p
- mmu-miR-3087-3p
- mmu-miR-3104-3p
- mmu-miR-3470b
- mmu-miR-450b-3p

microRNA set: NADPH-hemoprotein reductase activity (GO:0003958)
